Organism: Rattus norvegicus
Source: Reactome, Enrichment Map gene sets
Note: members projected from human orthologs

Genes (43):
H3f3b Zfp869 H2ac10 H2bc1 Zfp870 Zfp472 H2ac18 H2az2 LOC108348302 H3c15 H2ac4 H2ab2 ENSRNOG00000062927 Zfp808l3 Cbx5 Zfp324 Zfp563 Zfp950 H2bc12 Zfp868 Zfp52 LOC102546572 Zfp382 Hist1h2bo Atf7ip
Zfp708 LOC120094816 Zfp629 Setdb1 Zfp317 Zfp54 H2aj Giot1 Zfp239l1 Zfp867 Zfp354a Trim28 Hist1h2bc Hist1h2bq H2ax H2bc27 H4c1 ENSRNOG00000066901

Pathway: Regulation of endogenous retroelements by KRAB-ZFP proteins
Identifier: R-RNO-9843940.1
